Relations of Homo sapiens RAD51 in MSigDB transcription factor motif sets, through Pathway Commons

RAD51 has its expression controlled by E2F1 [PMID 23954429, 24627085]; RB1; TFDP1 [PMID 23954429, 24627085].